Tryptophan iModulon
Escherichia coli K-12 MG1655, iModulonDB, dataset modulome

Regulator: TrpR+Trp-tRNA
Function: Tryptophan transport and biosynthesis
Category: Amino Acid Metabolism
Overlap with the known regulon: precision 45%, recall 100%
Method: independent component analysis of an RNA expression compendium
Expression variance explained: 0.42%

Member genes:
- aroL (b0388): shikimate kinase 2 [Nucleotide transport and metabolism]
- trpA (b1260): tryptophan synthase subunit alpha [Amino acid transport and metabolism]
- trpB (b1261): tryptophan synthase subunit beta [Amino acid transport and metabolism]
- trpC (b1262): fused indole-3-glycerol phosphate synthase/phosphoribosylanthranilate isomerase [Amino acid transport and metabolism]
- trpD (b1263): anthranilate synthase subunit TrpD [Nucleotide transport and metabolism]
- trpE (b1264): anthranilate synthase subunit TrpE [Amino acid transport and metabolism]
- aroH (b1704): 3-deoxy-7-phosphoheptulonate synthase, Trp-sensitive [Amino acid transport and metabolism]
- tyrA (b2600): fused chorismate mutase/prephenate dehydrogenase [Amino acid transport and metabolism]
- aroF (b2601): 3-deoxy-7-phosphoheptulonate synthase, Tyr-sensitive [Amino acid transport and metabolism]
- mtr (b3161): tryptophan:H(+) symporter Mtr [Amino acid transport and metabolism]
- trpR (b4393): DNA-binding transcriptional repressor TrpR [Transcription]
